GO term: phosphoribosylanthranilate isomerase activity
Species: Escherichia coli K-12
Database: Gene Ontology annotations
Description: Catalysis of the reaction: N-(5-phospho-beta-D-ribosyl)anthranilate = 1-(2-carboxyphenylamino)-1-deoxy-D-ribulose 5-phosphate.
Identifier: GO:0004640
Parent terms: is a intramolecular oxidoreductase activity, interconverting aldoses and ketoses
Aspect: molecular function
Evidence codes: IDA direct assay; IEA electronic annotation

Genes annotated directly (1):
- trpC (fused indole-3-glycerol phosphate synthase/phosphoribosylanthranilate isomerase): enables, IDA PMID:4865047; IDA PMID:7727401; IEA
